Organism: Homo sapiens
Source: GenCC gene-disease validity submissions

Genes (1):
- MAP3K6 (mitogen-activated protein kinase kinase kinase 6): limited (unknown, Laboratory for Molecular Medicine)

Disease: gastric cancer
Identifier: MONDO:0001056
